# Paraventricular hypothalamic nucleus, descending division

Organism: Mus musculus (genes given as human orthologs)
Source: Harmonizome dataset Allen Brain Atlas Adult Mouse Brain Tissue Gene Expression Profiles
Set type: tissue
Association: gene-tissue associations by differential expression of gene across tissues
Measurement: gene expression by in situ hybridization

High expression (644):
SERINC4 ADAM21 MOSPD2 ANKRD2 TLR9 SELP DAPL1 IL27RA IBA57 HOGA1 ZNF519 ADCY7 RNF224 PSPN GPR50 CLEC4G ORMDL1 SYPL2 AP1G2 ZBTB5 SLC16A5 UBL4B PMCH DAB2 CCL24
AFP DARS2 RAB39B NENF ITPRID1 WTIP MSH4 NAGS AKR1C4 PRPF19 IL13RA2 HCRT REV3L CYP1A1 CFAP77 VPS28 MMP20 ABRACL ANKRD22 UCN3 GART BRD1 AIMP1 TFR2 RD3
GALNT5 TRIP6 PSMG1 SLIRP LRRC15 CRYBG2 XIRP2 MAP1S KDELR2 WDR64 CYYR1 WFDC5 POLR1D TAS2R16 CLPP WDR35 SETDB1 LARGE2 KIRREL2 EPO TPO ECEL1 LRRC10 UCHL3 SLC9B2
TRHR FMNL3 CIB2 LIN28B GNB3 NEMP2 EBPL PARP4 ZNF25 CISH THAP4 PIK3IP1 ITGA10 ZNF362 SYCE3 BICDL2 TMX4 ZNF407 OBSCN PHRF1 NKAIN2 BBS1 LY96 WNT16 CLDN23
IFI44L SLC35F2 CANX OXT CHD1L EEF2KMT C4orf33 HSPE1 PAK1IP1 XRRA1 PRAP1 ATXN7L3B LGALS12 A1BG PCSK1 ZNF711 NEO1 ATOH1 RGN CD300LD RDH12 C9orf40 USP29 DNAJC10 RPS27A
CCT5 LIMK1 PHF13 OIT3 LOC101929327 SMAD5 DDX55 CPA4 FAM53C DDX24 TRAPPC14 RFC5 GLIPR2 IFIT1 UQCC2 SLC44A2 PAPLN UNC93A ITGAD PRELID1 BLOC1S2 NEU2 ALK RPL31 OR1I1
CDK5RAP3 RRM2B TNFRSF10A MAJIN AASDHPPT NSUN6 KLHL21 CORO2A ERN1 ADRA2A TYW1 ADAM30 CSAD GUCD1 MAMSTR DNAJB9 RSPH3 PDE6B ZNF35 C14orf39 GPALPP1 MAGOHB SSR4 KLF4 CTXN2
URI1 TMX1 CPLANE1 STK31 ASIC3 ARVCF MARS2 TEX22 SASH3 ATAD5 SHC2 ZSCAN20 ALPK3 TNFRSF13C ADAM17 DYNLRB1 TRA2B GALR1 CLCA4 CYBB TLN2 TDRD6 NTPCR ULK3 TLL2
MTX2 TMEM106C ZMYM5 PASK SLC37A1 TSKU IFNLR1 DICER1 CPSF4 SIM1 RIPK2 TOP3A RRP7A GNAI2 ELF1 GALNS APOA5 MGAT4A ERG PUS7 SDHA AMHR2 SLC35E3 MRM2 TCHHL1
XPC PITHD1 SLC13A5 PROM1 DEDD ATE1 ANKRD9 COLEC11 EPM2AIP1 RMDN2 USHBP1 ASCL2 OOEP TBC1D10C C1QTNF7 OTP MARCO CLEC1B PNOC GDF15 B3GNT1 EMC8 PFN4 FBXO17 CPXM1
ERCC3 RNASEK ACADSB GEMIN6 RNF186 GLG1 APLN PNMT PCDH8 RPP40 ALDH1A3 BTBD7 BMPER ESR2 CD180 TRAF3IP2 TBC1D8B SCN7A OTX1 RUFY2 RPL3L SULT2B1 ANKRD65 OS9 POT1
BANK1 PDXK ATP1B4 SPX NAPEPLD WSB1 MARCHF3 PACC1 STXBP4 SLC1A4 GTPBP4 NOPCHAP1 REG4 AMY2B ASB15 DHRS9 CXCL2 INTS3 ZNF655 NPVF EED NEUROG3 CHD5 ARMC2 DOCK6
TGFB1 COX19 SNCAIP STOX1 PFDN5 HAP1 PRKAR1B ZBTB21 CLCN5 BAK1 GPR139 USP27X PCDH17 L1CAM TRIM66 SARS1 LOC102288414 ZCCHC3 PLOD2 RHBDL1 SLC26A5 ICAM1 PRSS41 S100A13 LSM2
ARHGAP27 MGAT2 TLX2 PSME1 KCNH6 PLIN4 TPMT SNAPC1 RAD9B DEFB116 ANAPC5 FAM149A POLI ASB7 UBE2Z MCFD2 ISL1 SENP8 EPPIN-WFDC6 XPO1 ARMC12 ANKRD1 CPB2 N4BP1 PRC1
SLC22A17 NOS3 RPL14 PIGL PXYLP1 MARS1 MOSMO IRF8 HOXA10 HOXB1 NEU3 VTI1B SYT6 MAIP1 NLRP9 CDC7 CD163 GRTP1 GRAMD1A MORN4 C1orf146 CBX7 ALX1 NADK2 PRPSAP2
SRSF1 AP4M1 TNFRSF8 HIP1R MESD PTH1R RPL30 SRPK3 SPINK1 PRF1 MAPK1IP1L PRMT1 RPP30 GREM1 MDFI SLC26A1 STARD3NL ITGB6 CHAF1B MAP3K14 MAPT PXK OR8D4 DYNC2LI1 USP53
FAP PGRMC1 PLA2G1B GLP1R TMEM52 GASK1A EEF1G CAPN6 RPL35 FEZF1 SLC30A10 FER1L5 LENG9 TMPRSS15 TRO CIRBP BAG2 TMEM121 CD300LB CLDN17 HGD FOXM1 YOD1 CEBPA SHC1
ZNF112 MORC3 SENP7 SLC15A5 ALDH1B1 TENT5A GRAP ZNF23 FAM221B ALX3 TMEM126A RIMKLB GLT6D1 RINL CEACAM20 RP1L1 PDS5B GGCX PROKR1 DNAAF9 BMP10 TFAP2E IL17F CD79B SCAP
GPR101 CD207 SHE TMED3 MICOS13 AHCY DSCAM ERP29 PCNX3 SPATA24 SART1 TBPL2 LMOD3 ACAP1 VAX1 FCRLA SH3BP5L CCNC ATG2B GPR3 TRMU LARS2 RPL13 POC1B KLHL36
TBXT FAM229B DNTT GIMAP8 RETREG2 SEMA6C ART5 CST5 BSDC1 NRSN2 TTC5 SNX4 USP34 GPLD1 PLA2G3 SWSAP1 PPP1R14C PPP1R3F PGLS COL22A1 TM7SF3 CDH16 RAB27B DACH2 TMEM175
SUFU KCNK7 MINAR2 C18ORF21 CCT4 PRPF4 RFXANK GOSR1 DUS4L TIMM29 UBE2E3 UTP14C CHD8 FXYD6 HERC1 RXFP3 FAIM JAML CUTC DYNC2H1 TCF21 TUBGCP2 XPR1 ADAMTS15 TRIM38
USP11 C5orf34 ZAP70 AAMP PARM1 PLEKHA3 RWDD3 MMP7 PNMA8B ZPBP VPS72 PALM3 ZFYVE16 ZWINT SH3GL3 MPV17L2 MRGPRE CDK18 DNAJB8 ST7 CDR2L SPEF2 TIMP2 DRC10 SHC4
SLC49A4 TMEM40 ZNF846 AGXT2 GRID1 SERP2 MTA2 PHC3 CES3 ITGA8 FTSJ3 C16orf95 EHHADH SLC28A3 PIERCE1 SPN C17orf58 ASPM GTF2H2 MBD6 BLCAP MZF1 CTTNBP2NL PLAAT1 LRIT2
ZNF226 ECE2 RPS21 SERPINF2 NAA16 FASTKD1 NCOA3 NPHP3 ATP13A4 FAM32A GALNT2 FGFRL1 RPL27 GPR55 ERICH3 LRFN3 PKIA CALHM5 TYR ZBTB34 TXNDC17 CDC14B NHS SYF2 FAM81B
LIN9 STX3 GPX3 POLR2A TMEM229A CYTIP SEC61A2 RPL11 SPEM2 CASTOR2 DNAJC16 RGR COL6A6 ADGRG1 NELL1 KDM5A MARCHF7 PRG3 CCDC138 PLAC8L1 PARD6B KRT8 ATG16L2 CAPZA1 SOX17
ONECUT1 HM13 SYT5 CERS4 SLC39A2 ADGRL3 LRRC72 RWDD2A SMG7 CYP2J2 HCN3 GPR17 PPM1N TP73 TACR2 SIGIRR CYP21A2 FIGLA ZSWIM2

Low expression (562):
GBP6, ASCC1, SNAI3, IGFBP6, TCAF2, IER5, PSENEN, DUOXA2, PDLIM4, POP1, FHIP1A, A4GNT, EPHA2, ERF, GARIN5B, RBPJ, SPIC, C19orf67, SMAD3, OTOP1, TNFRSF25, PARP10, USB1, MAGEB18, MRC2,
POLR2H, SLC35D4, CCDC157, HLTF, PCGF3, HARBI1, ZNF770, BDKRB1, CATSPERD, F2RL3, CFAP251, ECRG4, PRR29, RGS14, RBIS, GPR18, ARMC3, SNX17, MANBAL, B3GNT3, CFL2, FBXO24, ADTRP, SKI, HK3,
PIGO, SUCNR1, CYB5D2, FMO5, POMT1, VNN1, ZMYM1, CTBS, PP2D1, ZC3H4, KYAT3, FAM90A1, CLEC12B, ALOX5AP, PDZK1IP1, NAPRT, AADACL4, DOCK8, HEPH, CCR3, POP5, SYVN1, SERTAD3, KLHL31, KCNU1,
FAM171A2, ATP6V1G3, RTL4, NETO2, TMEM60, SELENOO, OSM, STARD13, MIX23, OR4E2, PRPF8, LIPI, PIBF1, RDM1, SLC4A1, HMGCL, SF3B3, TMEM42, SLC25A46, GNA13, TNNI2, IKZF4, TAS2R14, MTPAP, ZNF22,
MAPK14, PEX26, ULK1, CPS1, GGT6, CYP2C8, WASHC5, KLHL6, CCDC121, NUP214, UPK1B, PPP4R3B, LACTB, HES2, EQTN, GPR157, ZAR1, MYO5B, CFLAR, TNFSF12, TMEM37, RPF1, LRRC56, NOBOX, CD2,
BARX1, MLLT10, PINX1, PANX3, CABCOCO1, PRDM15, ITGB4, CCDC33, RNF19A, C8B, ZBTB11, LSR, THAP1, RRAGD, WDFY2, HTRA1, OR11A1, BZW2, DNAI1, CD40LG, ZNF358, OCSTAMP, MLXIPL, FSTL3, SERPINA10,
MTHFD1L, RBMX, PTPMT1, CYP4A11, MYSM1, RASEF, S100A3, SPTY2D1, DPP3, MS4A5, JMJD6, PAQR9, AGTR1, NEK3, UBQLN3, DNA2, HSPB1, ANKRD12, PPARGC1B, BOP1, NLRP12, PRRG2, CPA2, DDR2, CENATAC,
HOXC13, TMEM95, POLR1F, TRIM47, FAM178B, TRIB2, CLN8, RAB3IP, SLC41A2, LAMTOR3, ZDHHC3, F7, SPECC1, ANKLE1, KDM7A, LRRC10B, TMEM143, ARHGEF19, RXFP4, OR6B1, ETFB, NDUFAF4, INTS6L, GPAM, KATNIP,
PCDHAC2, ACAT2, ZNF438, MLXIP, RAPGEF5, COX11, COX10, TRIM33, ABHD16B, OSR1, NRN1L, PRICKLE3, TNFSF18, PLEKHG5, SLC35G1, SPATA3, SMAD6, CDK5, POP7, IKZF5, E2F4, C3, OXA1L, PADI1, MUC5B,
GK, NFKBID, URB1, PYCR1, ZWILCH, SCN11A, POLDIP2, GPR150, IL31RA, APOA4, MED26, KCTD6, NT5C1A, PATE2, LYSET, NFATC4, ZNF559-ZNF177, DEF6, SUN2, TRMT9B, NMRK2, HEMK2, WRN, TFDP2, UBR7,
PSD4, DMRT2, GNB5, PRMT2IP, SCFD2, ASGR1, ZNF691, OAZ3, TCAIM, MYBPHL, STAB2, SOAT1, AMBN, ACTC1, MFSD8, HEPACAM2, TTLL6, PCYT1A, RAB7A, EIF1AD, INHBC, ACTL7A, STX19, AGBL1, STX6,
APOBEC2, TRMT61A, PIP5K1C, SESN2, SLCO4A1, RAMAC, BHLHA9, BAZ1A, IFNGR2, THOP1, FAM111A, ACBD7, ACKR5, FPGT, NUFIP1, PHLDA2, NUP62, EPHX4, TAF5L, RPL37, LRRTM3, UBTD2, MTERF1, UBAC1, CHST4,
NDUFA1, GGT1, TSPAN9, TTBK1, NME8, MECR, SORBS1, NCOA2, APOA2, DUSP29, WFIKKN1, PLSCR5, SPRY3, ZBTB10, RABEP2, PSMB10, TAAR2, CYP1A2, GLCCI1, MEX3A, FAAP24, AIRE, FEM1A, CCR8, SOCS4,
SGMS2, MYADML2, TREML1, AMZ1, FBXW7, TRIM35, PSMG2, LRRN4, TFAP2A, WNK2, LIN28A, SCNN1B, TTC16, MAFB, FCMR, PRRG1, UTP14A, DLGAP2, P2RX4, CCDC166, NHP2, APOOL, B3GNT4, SERPIND1, ZBTB18,
LRRC39, ROPN1L, RAB23, ITPKA, S100A14, GPR143, C8A, PLAAT3, PABPC1, THPO, MAMDC2, PRKCI, EAF1, SELENOI, RSF1, POU2F1, PODN, DND1, ZNF474, TRADD, GORAB, EIF5B, DENND6A, FAF1, LDLRAD3,
ZNF382, MRRF, RUSC2, NQO2, MAN2A1, CLEC16A, CCL19, MFRP, OR2V2, LTB, MIDEAS, MAN1C1, MAML3, SSMEM1, HIF1AN, TMT1B, H1-6, TRIM71, THEM6, PTCHD4, HAUS7, ANXA10, TC2N, APOL2, TMEM69,
MAPK13, ABCD2, NOX1, ZSWIM8, DDX19A, PAIP1, MIPOL1, MAGEA10, NEIL3, ADGRF2P, ACADVL, BANF2, AOX1, MOB3B, ZNF235, SELENOT, POLD3, ABCA6, RAB11B, TIMM21, DDX25, RNF181, PIPOX, TEDC2, ACSM4,
TESC, ABLIM2, XPOT, ORC1, UGP2, TXK, CYTH1, SLC36A3, IL13, USP44, YEATS4, LIAT1, RUBCNL, MELTF, PXMP4, ADAM18, MAP3K13, ACTR6, ZFTRAF1, CA5A, SLAIN1, SSTR4, NCAPD2, GPR183, ADORA1,
CPLX3, CFAP107, SIGMAR1, BCL9L, PCCB, MRPL24, TOMM34, SF3B4, CLEC4F, DUSP12, GRK1, OR51D1, ZFAND5, GDF9, LOC101928761, CRTAM, KIF16B, SLC46A3, METTL4, RPA3, CCL3L3, ARL6IP6, CCDC93, ST3GAL6, MED23,
CA5B, TBC1D22A, CHAD, CCDC13, WHR1, C15orf61, LZTS2, ZNF354A, RHOD, DPM2, LRRC1, JARID2, NR1D1, SLC17A7, TMED5, DESI2, TLE3, CDC37, HS3ST2, MCU, SLC26A4, SLC37A4, DIABLO, CCL25, COG4,
KCNE2, DSN1, TIPRL, MTFP1, GLDN, NCF1, TBP, ST8SIA5, PWWP3B, ADGRG3, CYREN, POLL, NAPG, PIN4, NTNG2, PTCD3, C11orf86, PHF21A, SEPTIN12, ESS2, SETD7, HOATZ, ABCA7, DHPS, NKAP,
TMEM174, PRAM1, ANXA6, GK5, TICAM2, RASL11B, BLM, CPN1, CIMAP1A, KDM8, ACOT9, CCNO, ZNF174, GRHPR, SMIM7, BCL2L15, TSEN54, STMND1, BMS1, IKBKB, EHMT2, COIL, TPCN1, UBE2Q1, HS6ST1,
MTHFD1, LRBA, PHOSPHO1, SOX30, GXYLT2, TUT4, MYOG, CCL13, MTF1, APAF1, TMEM106A, POFUT4
